Compound: PD193153
Species: Homo sapiens
Database: Probes & Drugs

Targets (5):
- OTUB-1: inhibitor; covalent
- REP: inhibitor; covalent
- USP7 (ubiquitin specific peptidase 7): inhibitor; covalent
- USP21 (ubiquitin specific peptidase 21): inhibitor; covalent
- YUH1: inhibitor; covalent
